histone H3 acetylation (GO:0043966)
Drosophila melanogaster, FlyEnrichr library GO Biological Process GeneRIF

Set type: genes linked to the term through PubMed papers that mention both

Genes (9):
ttk, Etl1, sima, 192347, Myc, HDAC1, Sin3A, Tip60, nej
